GO term: apelin receptor activity
Species: Macaca mulatta
Database: Gene Ontology annotations
Description: Combining with the peptide apelin to initiate a change in cell activity.
Identifier: GO:0060182
Parent terms: is a G protein-coupled peptide receptor activity
Aspect: molecular function
Evidence codes: IBA biological aspect of ancestor; IEA electronic annotation; ISS sequence or structural similarity

Genes annotated directly (1):
- APLNR (apelin receptor): enables, IBA; IEA; ISS
